CALCIUM LEVELS
Homo sapiens, Enrichr library GWAS Catalog 2025

Set type: genes mapped to variants associated with a trait
Resource: https://www.ebi.ac.uk/gwas

Genes (54):
ARID1B, ATG4C, ATP2B1, BCAS1, BCAS3, BCAT1, CARS1, CASR, CD109, CDKN1C, CSTA, CYP24A1, DGKD, DGKH, DOK7, FAM162A, FNDC4, GATA3, GCKR, GPR39, IFT172, ITPR1, KPNA1, LHFPL7, LMX1B,
MIX23, MVB12B, NAP1L4, PAQR5, PHLDA2, PHTF2, PRDM9, PRPF8, PTPRN2, PYGB, RARB, RGS14, SAG, SERPINF1, SERPINF2, SLC16A7, SLC34A1, SMYD4, SPATA31H1, SPPL2A, STIM1, TMEM273, TRPM7, TTC39B, VKORC1L1,
VWA8, WDR5B, WDR81, ZFPM1
